Gene set: X8GY-12H
Species: Homo sapiens
Database: Enrichr library Enrichr Users Contributed Lists 2020
Set type: gene lists contributed by users
Resource: https://maayanlab.cloud/Enrichr

Genes (17):
- SCN3A (sodium voltage-gated channel alpha subunit 3)
- PARP11 (poly(ADP-ribose) polymerase family member 11)
- FOXN4 (forkhead box N4)
- PPIF (peptidylprolyl isomerase F)
- GPR35 (G protein-coupled receptor 35)
- NAT8 (N-acetyltransferase 8 (putative))
- ETNK2 (ethanolamine kinase 2)
- LRTM2 (leucine rich repeat transmembrane protein 2)
- ZAP70 (zeta chain of T cell receptor associated protein kinase 70)
- STAT3 (signal transducer and activator of transcription 3)
- COL9A2 (collagen type IX alpha 2 chain)
- LCN8 (lipocalin 8)
- DPYSL5 (dihydropyrimidinase like 5)
- PGBD5 (piggyBac transposable element derived 5)
- NUP188 (nucleoporin 188)
- CIITA (class II major histocompatibility complex transactivator)
- MYT1 (myelin transcription factor 1)
